# cytoskeleton organization (GO:0007010)

Organism: Rattus norvegicus
Source: miEAA, GO Annotations indirect mature

microRNAs (27):
rno-miR-98-5p, rno-miR-320-3p, rno-miR-133a-5p, rno-miR-485-5p, rno-miR-141-3p, rno-let-7e-5p, rno-let-7i-5p, rno-miR-190a-5p, rno-miR-204-5p, rno-miR-382-5p, rno-miR-138-5p, rno-miR-185-5p, rno-miR-124-3p, rno-miR-223-3p, rno-miR-101a-3p, rno-miR-378a-5p, rno-let-7b-5p, rno-miR-129-5p, rno-let-7d-3p, rno-miR-290, rno-miR-92a-3p, rno-let-7c-5p, rno-let-7a-5p, rno-miR-34a-5p, rno-miR-27b-3p,
rno-miR-139-5p, rno-miR-338-3p
